Organism: Drosophila melanogaster
Source: FlyEnrichr library GO Biological Process GeneRIF Predicted zscore
Set type: genes predicted for the term from their co-expression with genes already linked to it

Genes (87):
ec, dlp, Ptp10D, ogre, dally, Act5C, GNBP3, vari, shg, wit, mew, psq, pk, Lrt, Fas3, wnd, CtBP, wg, sano, ds, Lrrk, ck, Psi, Wnt5, DCP2,
kug, Cad96Ca, esn, heph, Inx3, Dlish, ci, uif, bowl, shf, noc, Ephrin, emc, Pcf11, mav, klar, ed, Egfr, EcR, sinu, Lac, sdk, Dll, PlexB, Dad,
N, sas, disp, Tnks, ft, kkv, Itpr, Tollo, fng, Cirl, Gli, beta-Spec, Inx2, mib1, PlexA, Cad99C, Nrx-IV, ihog, chico, Ser, zip, fj, so, fz2, mth,
crb, tud, exd, 18w, grh, trn, Sema2b, pyd, rols, tkv, Pkn, Eph

Gene set: epithelial cell migration (GO:0010631)
